hydrogen peroxide metabolic process
Mus musculus, Gene Ontology annotations

The chemical reactions and pathways involving hydrogen peroxide (H2O2), a potentially harmful byproduct of aerobic cellular respiration which can cause damage to DNA.

Identifier: GO:0042743
Synonyms: H2O2 metabolic process; hydrogen peroxide metabolism
Parent terms: is a reactive oxygen species metabolic process
Child terms with annotated genes: hydrogen peroxide catabolic process (14); hydrogen peroxide biosynthetic process (13); detoxification of hydrogen peroxide (3)
Aspect: biological process
Evidence codes: IDA direct assay; IEA electronic annotation; IGI genetic interaction; IMP mutant phenotype; ISO sequence orthology

Genes annotated directly (8):
- Prdx2 (peroxiredoxin 2): acts upstream of or within, IMP (occurs in T cell; occurs in thymus) PMID:15259009; IMP PMID:17325201
- Park7 (Parkinson disease (autosomal recessive, early onset) 7): acts upstream of or within, IMP PMID:17766438 | involved in, IEA; ISO
- Sod2 (superoxide dismutase 2, mitochondrial): involved in, ISO; IEA
- Nox1 (NADPH oxidase 1): involved in, IEA; ISO
- Cycs (cytochrome c, somatic): acts upstream of or within, IDA PMID:16757556 | involved in, IEA
- Cyct (cytochrome c, testis): acts upstream of or within, IDA PMID:16757556 | involved in, IEA
- Duoxa1 (dual oxidase maturation factor 1): acts upstream of or within, IGI with Duoxa2 PMID:23770197
- Duoxa2 (dual oxidase maturation factor 2): acts upstream of or within, IGI with Duoxa1 PMID:23770197

Further genes annotated to more specific terms (24):
Abcc1 Acox1 Apoa4 Cat Cyba Cybb Cyp1a1 Cyp1a2 Duox1 Duox2 Gpx1 Gpx3 Mpo Ncf1 Prdx1 Prdx3 Prdx4 Prdx5 Prdx6 Prdx6b Pxdn Sod1 Txn1 Txnrd1
